GO term: quercetin biosynthetic process
Species: Arabidopsis thaliana
Database: Gene Ontology annotations
Description: The chemical reactions and pathways resulting in the formation of quercetin.
Identifier: GO:1901734
Synonyms: quercetin anabolism; quercetin biosynthesis; quercetin formation; quercetin synthesis
Parent terms: is a flavone biosynthetic process
Aspect: biological process
Evidence codes: IDA direct assay

Genes annotated directly (1):
- UGT89B1 (UDP-glucosyl transferase 89B1): involved in, IDA PMID:11641410
